# TG(20:1(11Z)/22:5(7Z,10Z,13Z,16Z,19Z)/22:4(7Z,10Z,13Z,16Z))

Organism: Homo sapiens
Source: Harmonizome dataset HMDB Metabolites of Enzymes
Set type: metabolite
Association: protein-metabolite associations by manual literature curation
Measurement: association by literature curation

Genes (34):
- CPT1A (carnitine palmitoyltransferase 1A)
- SLC27A1 (solute carrier family 27 member 1)
- LIPG (lipase G, endothelial type)
- DGAT2 (diacylglycerol O-acyltransferase 2)
- APOC3 (apolipoprotein C3)
- P4HB (prolyl 4-hydroxylase subunit beta)
- APOB (apolipoprotein B)
- PLB1 (phospholipase B1)
- MOGAT3 (monoacylglycerol O-acyltransferase 3)
- PNPLA4 (patatin like domain 4, phospholipase and triacylglycerol lipase)
- CES1 (carboxylesterase 1)
- APOA1 (apolipoprotein A1)
- LIPA (lipase A, lysosomal acid type)
- APOA4 (apolipoprotein A4)
- CD36 (CD36 molecule (CD36 blood group))
- CPT1B (carnitine palmitoyltransferase 1B)
- APOE (apolipoprotein E)
- PNPLA3 (patatin like domain 3, 1-acylglycerol-3-phosphate O-acyltransferase)
- CEL (carboxyl ester lipase)
- PNLIP (pancreatic lipase)
- CETP (cholesteryl ester transfer protein)
- MOGAT1 (monoacylglycerol O-acyltransferase 1)
- PNLIPRP1 (pancreatic lipase related protein 1)
- CPT2 (carnitine palmitoyltransferase 2)
- LIPE (lipase E, hormone sensitive type)
- MTTP (microsomal triglyceride transfer protein)
- DGAT1 (diacylglycerol O-acyltransferase 1)
- MOGAT2 (monoacylglycerol O-acyltransferase 2)
- LIPC (lipase C, hepatic type)
- LPL (lipoprotein lipase)
- APOA5 (apolipoprotein A5)
- MGLL (monoglyceride lipase)
- PNLIPRP2 (pancreatic lipase related protein 2 (gene/pseudogene))
- LIPF (lipase F, gastric type)

Link: http://www.hmdb.ca/metabolites/HMDB50823
